CTD Gene-Chemical Interactions
Organism: Homo sapiens
Source: Harmonizome
Chemical-gene interactions curated from literature

arachidoyl-coenzyme A: GSTA1
2,6-di-tert-butylphenol: CA1, CA2
3,4-di-O-caffeoylquinic acid: CASP3, CCND1, CDKN1B, CYCS, TP53
lucidenic acid P: HMOX1
hydroxyapatite-beta tricalcium phosphate: IL6
Lysergic Acid Diethylamide: HTR2B, HTR6
  An ergoline alkaloid arising from formal condensation of lysergic acid with diethylamine. (Chemical Entities of Biological Interest Ontology, CHEBI_6605)
fenamic acid: AKR1C1, AKR1C2, AKR1C3, CFTR
  An aminobenzoic acid that is the N-phenyl derivative of anthranilic acid. It acts as a parent skeleton for the synthesis of several non-steroidal anti-inflammatory drugs. (Chemical Entities of Biological Interest Ontology, CHEBI_34756)
hydroxypyruvic acid: ALDH2, CAT
5-2-(4-((ethylmethylamino)carbonyl)-3-fluorophenyl)-alpha,alpha-dimethyl-N-1,3,4-thiadiazol-2-yl-5H-(1)benzopyrano(2,3-b)pyridin-5-acetamide: CXCL8, IL1B, TNF
2-methyl-3-(4-(2-(5-methyl-2-thiophen-2-yloxazol-4-yl)ethoxy)phenyl)-2-phenoxypropionic acid: NPPA, NPPB
alpha-conotoxin MII: CHRNA5, CHRNB2
6-N,N-diethyl-beta,gamma-dibromomethylene-D-ATP: AKT1
Lobeline: CHRNA4, CHRNA7, CHRNB2, MAPK1, MAPK3, STAT3
aspartyl-glutamyl-valyl-aspartyl-p-nitroanilide: BCL2, CASP3
1,7-N-heptylene-bis-9,9'-amino-1,2,3,4-tetrahydroacridine: ACHE, CES1, CES2
imidazolium-bis(imidazole)dimethylsulfoxideimidazotetrachlororuthenate(III): A2M, ALB, PARP1, TF
4-((methylnitrosoamino)-1-(3-pyridyl)but-1-yl)beta-omega-glucosiduronic acid: ABCC1, ABCC2
tolfenamic acid: AKR1C3, ALB, CYP1A2
alpha-latrotoxin: ADGRL1, ADGRL2, NRXN1, RAB3A
N-(adamantan-1-yl)-8-methoxy-4-oxo-1-pentyl-1,4-dihydroquinoline-3-carboxamide: CNR2
perfluorononanoic acid: THRA
  A fluoroalkanoic acid that is nonanoic acid in which all of the hydrogens in the alkyl chain are replaced by fluorines. (Chemical Entities of Biological Interest Ontology, CHEBI_38397)
interferon alfa-n1: IL10, IL2, IL4
S-methyl N,N-diethylthiolcarbamate sulfoxide: ABCB1, ALDH1A1
2,3,5-trichlorophenyl methyl sulfone: ALAS1, CYB5A
isoleucyl-glutamyl-threonyl-aspartic acid fluoromethyl ketone: BID, CASP3, CASP4, CASP8, TNFSF10
chromium (D-Phenylalanine)3: EIF2AK3, EIF2S1, IRS1, JUN
4-amino-2-phenoxymethanesulfonanilide: CYP1A2, CYP2C19
N-((5-(3-(1-benzylpiperidin-4-yl)propoxy)-1-methyl-1H-indol-2-yl)methyl)-N-methylprop-2-yn-1-amine: ACHE, BCHE, MAOA, MAOB
3-hydroxy-5-cholestenoic acid: CYP27A1, NCOA2, NR1H3
9,12-dioxo-10-dodecenoic acid: APOA1
